Organism: Homo sapiens
Source: Enrichr library Virus-Host PPI P-HIPSTer 2020
Set type: human proteins that interact, or are predicted to interact, with a virus or viral protein
Resource: http://phipster.org/

Genes (47):
ATM, BAG3, BRCA1, C2, C4BPB, CD46, CD55, CD8A, CDK2, CFH, CFHR1, CFHR2, CFHR3, CFHR4, CFHR5, CSMD1, CSMD2, CSMD3, CSNK2A1, EP300, FBLN7, FN1, GABBR1, GRB2, GSK3B,
ICAM1, LILRB1, LILRB2, NME8, NPM1, SELP, SEZ6L2, SFN, SRC, SRPX, STAT1, STAT3, SUSD4, SVEP1, UBC, VCAM1, YWHAB, YWHAE, YWHAG, YWHAH, YWHAQ, YWHAZ

Gene set: Echovirus E12 polyprotein region 4
